Skp1 gene family (SKP1)
Drosophila melanogaster, FlyBase gene groups

Identifier: FBgg0000183

Members (6):
SkpA, SkpB, SkpC, SkpD, SkpE, SkpF
